GO term: ribosomal large subunit binding
Species: Sus scrofa
Database: Gene Ontology annotations
Description: Binding to a large ribosomal subunit.
Identifier: GO:0043023
Parent terms: is a ribosome binding
Child terms with annotated genes: mitochondrial large ribosomal subunit binding (3)
Aspect: molecular function
Evidence codes: IBA biological aspect of ancestor; IEA electronic annotation

Genes annotated directly (5):
- EIF6 (eukaryotic translation initiation factor 6): enables, IBA; IEA
- LTN1 (listerin E3 ubiquitin protein ligase 1): enables, IBA
- MRRF (mitochondrial ribosome recycling factor): enables, IBA
- NEMF (nuclear export mediator factor): enables, IBA; IEA
- RBM3 (RNA binding motif protein 3): enables, IBA

Genes annotated directly: enables, IEA (7):
DHX33 MTRES1 MTRFR NMD3 NPM1 OLA1 ZNF574

Further genes annotated to more specific terms (3):
- MALSU1 (mitochondrial assembly of ribosomal large subunit 1)
- MPV17L2 (MPV17 mitochondrial inner membrane protein like 2)
- NDUFAB1 (NADH:ubiquinone oxidoreductase subunit AB1)
